Transcription factor: SALL3 (spalt like transcription factor 3)
Species: Homo sapiens
Database: ChEA3, ARCHS4 co-expression library
Content: the 300 genes whose expression follows the factor's most closely across public RNA-seq samples

Co-expressed genes (300):
SOX2, PTPRZ1, NLGN4X, SEMA6A, FABP7, SOX9, TERF1, SALL2, SALL1, LRRN1, HMGB1, NASP, NPAS3, ZIC2, AASS, CRIPTO, QKI, RFX4, L1TD1, ILDR2, CECR2, PHC1, SLC35F1, CNMD, VRTN,
USP44, HELLS, TRIM71, FGFBP3, NR6A1, SALL4, TCF7L1, ETV1, LRRC4C, MARCKS, CBX5, PSAT1, LIN28A, ENAH, ZFP42, ZNF532, SLC16A1, SLC1A3, WSCD1, POLR3G, CDH2, KLHL23, DNMT3B, SOX21, PSIP1,
PAICS, POU3F2, CACHD1, SEPHS1, ADGRV1, HIP1, ID4, FAM181B, NANOG, SNCAIP, LDHB, GPC4, HSP90AA1, ABHD12B, DPPA4, FZD3, JAM2, HMGB3, IDH1, H2AZ1, ZSCAN10, APELA, MSH2, SCRG1, HHLA1,
PTN, SLC7A3, VANGL2, SINHCAF, TCF12, ANOS1, AUTS2, CDO1, CHD7, MEGF10, GPM6B, ZIC3, CA14, ACVR2B, MAGI1, ZIC5, FZD7, C13orf42, CSRP2, ZNF738, GJC1, CSPG5, RBPMS2, BEND3, ATP1B2,
IGDCC4, GLI2, PRDM14, RND2, FAT3, ANXA11, OLIG2, CRIPTO3, HMGCS1, MPPED2, KIF15, GLI3, VASH2, TMSB15A, HNRNPA1, ALDH7A1, LIX1, WNK3, FGFR1, MMS22L, TMEM132B, OTX2, CDCA7L, OTX1, IGF2BP1,
ITGB8, MARCKSL1, GULP1, HSPE1, NCALD, ZFHX4, POU3F3, EXTL2, DCLK2, LARP7, PIMREG, POU2F1, ZNF462, GRID2, NUSAP1, ANKRD18CP, PMP2, POU3F4, NFIA, SNRPN, HNRNPA0, WASF3, SOX1, DPYSL2, PHLPP1,
RGMA, QSER1, NCAN, MPDZ, CAST, CENPK, ZNF93, MORF4L1, JADE1, CCND2, SEZ6L, SUMO2, MYH10, SRGAP2B, SSB, GLDC, MAD2L1, MYEF2, TOX3, CXADR, AIF1L, BEX3, ZNF423, GDPD2, GINS1,
NKX1-2, PODXL, CREB5, ADGRL3, MAGED4B, FKBP3, LRP6, TSPAN11, PLP2, TRIB2, RAD51AP1, BPTF, ADD2, CYP2S1, SFRP1, STOX2, IGF2BP3, JARID2, UGP2, TCF4, TAGLN2, SRSF3, KNOP1, TFDP2, SLITRK2,
LOC102724560, ABI2, DNMT3A, MBNL1, SET, TTYH1, CRISPLD1, STAT6, ANKRD6, ELOVL6, PCYT1B, GAREM2, TMEM97, FABP5, PHYHIPL, PLEKHG4B, HES1, BARD1, SYT6, BCAN, ANP32E, NTRK2, MT-ATP8, FUT9, PHGDH,
TET1, MVP, SRPRA, TLN1, LRIG1, HAUS1, NHSL1, FBXL7, LRRK1, ELOVL2, HNRNPA2B1, PRTFDC1, ZNF286A, RPL39L, GLCCI1, TEAD2, PTPRD, ELF4, RNFT2, ZNF521, SDF4, SMC3, PFN2, BLM, LYPD1,
BCHE, HDAC2, MMP16, PTCH1, TMPO, EHBP1L1, AGO1, PREX2, KLHDC8A, RCOR2, GINS2, SOX4, PLPP3, NPM1, SMC2, RO60, SOX6, AK4, TMEM98, WDHD1, CKS2, RAB5C, FBN3, APC, CHEK1,
ARID1A, NAE1, PTPRG, NAPA, RAD54B, GRIK3, OAZ1, TMBIM1, CENPE, CTBP2, ARPC1B, IL17RD, TAF1B, BCAT1, CRB1, TMEM47, TGFBR2, CENPF, FXYD6, LIN28B, PLK4, TRIM24, CLDN6, DNA2, NKAIN4
